Set: regulation of epidermis development (GO:0045682)
Species: Danio rerio
Database: FishEnrichr library GO Biological Process GeneRIF Predicted zscore
Set type: genes predicted for the term from their co-expression with genes already linked to it

Genes (113):
- fgfr2 (fibroblast growth factor receptor 2)
- sox9a (SRY-box transcription factor 9a)
- wwtr1 (WW domain containing transcription regulator 1)
- mmp14a (matrix metallopeptidase 14a (membrane-inserted))
- gpc4 (glypican 4)
- pdgfrb (platelet-derived growth factor receptor, beta polypeptide)
- klf6a (KLF transcription factor 6a)
- creb3l2 (cAMP responsive element binding protein 3 like 2)
- lrp5 (low density lipoprotein receptor-related protein 5)
- ephb4a (eph receptor B4a)
- dusp6 (dual specificity phosphatase 6)
- col1a1a (collagen, type I, alpha 1a)
- fzd2 (frizzled class receptor 2)
- rock2a (rho-associated, coiled-coil containing protein kinase 2a)
- sdc2 (syndecan 2)
- pkd2 (polycystic kidney disease 2)
- hes1 (hes family bHLH transcription factor 1)
- akt2 (AKT serine/threonine kinase 2)
- gli1 (GLI family zinc finger 1)
- hapln1a (hyaluronan and proteoglycan link protein 1a)
- vgll4b (vestigial-like family member 4b)
- kdm6ba (lysine demethylase 6Ba)
- col12a1a (collagen, type XII, alpha 1a)
- prdm5 (PR domain containing 5)
- gata5 (GATA binding protein 5)
- ajuba (ajuba LIM protein)
- col4a5 (collagen type IV alpha 5 chain)
- cdon (cell adhesion associated, oncogene regulated)
- col1a1b (collagen, type I, alpha 1b)
- fn1a (fibronectin 1a)
- smad1 (SMAD family member 1)
- and2 (actinodin2)
- ppp2r3a (protein phosphatase 2, regulatory subunit B'', alpha)
- adgra2 (adhesion G protein-coupled receptor A2)
- itga5 (integrin subunit alpha 5)
- cad (carbamoyl-phosphate synthetase 2, aspartate transcarbamylase, and dihydroorotase)
- pdgfra (platelet-derived growth factor receptor, alpha polypeptide)
- fermt2 (FERM domain containing kindlin 2)
- prpf8 (pre-mRNA processing factor 8)
- gli2b (GLI family zinc finger 2b)
- cdh2 (cadherin 2, type 1, N-cadherin (neuronal))
- and1 (actinodin1)
- mmp15a (matrix metallopeptidase 15a)
- dag1 (dystroglycan 1)
- tie1 (tyrosine kinase with immunoglobulin-like and EGF-like domains 1)
- lamb1a (laminin subunit beta 1a)
- eng (endoglin)
- septin9a (septin 9a)
- itga8 (integrin subunit alpha 8)
- zeb1b (zinc finger E-box binding homeobox 1b)
- ltbp3 (latent transforming growth factor beta binding protein 3)
- frem3 (Fras1 related extracellular matrix 3)
- yap1 (Yes1 associated transcriptional regulator)
- inppl1a (inositol polyphosphate phosphatase like 1a)
- mmp2 (matrix metallopeptidase 2)
- gna12a (G protein subunit alpha 12a)
- col18a1a (collagen type XVIII alpha 1 chain a)
- col4a6 (collagen, type IV, alpha 6)
- wnt5b (wingless-type MMTV integration site family, member 5b)
- wls (Wnt ligand secretion mediator)
- kdr (kinase insert domain receptor (a type III receptor tyrosine kinase))
- myo1cb (myosin Ic, paralog b)
- frem1b (Fras1 related extracellular matrix 1b)
- disp1 (dispatched RND transporter family member 1)
- vclb (vinculin b)
- greb1 (growth regulating estrogen receptor binding 1)
- fgfr1a (fibroblast growth factor receptor 1a)
- jam3b (junctional adhesion molecule 3b)
- lama1 (laminin subunit alpha 1)
- sox5 (SRY-box transcription factor 5)
- mdka (midkine a)
- ctnna1 (catenin alpha 1)
- loxl3b (lysyl oxidase like 3b)
- trpv4 (transient receptor potential cation channel, subfamily V, member 4)
- prdm1a (PR domain containing 1a, with ZNF domain)
- myh10 (myosin, heavy chain 10, non-muscle)
- fbn3 (fibrillin 3)
- notch1b (notch receptor 1b)
- gli2a (GLI family zinc finger 2a)
- macf1a (microtubule actin crosslinking factor 1a)
- tbx20 (T-box transcription factor 20)
- myh9a (myosin, heavy chain 9a, non-muscle)
- cemip2 (cell migration inducing hyaluronidase 2)
- crabp2a (cellular retinoic acid binding protein 2, a)
- quob (quattro b)
- mmp11a (matrix metallopeptidase 11a)
- adgrg6 (adhesion G protein-coupled receptor G6)
- itgb1a (integrin subunit beta 1a)
- erbb2 (erb-b2 receptor tyrosine kinase 2)
- il6st (interleukin 6 cytokine family signal transduce)
- plod1a (procollagen-lysine, 2-oxoglutarate 5-dioxygenase 1a)
- igf2b (insulin like growth factor 2b)
- kdrl (kinase insert domain receptor like)
- ephb4b (eph receptor B4b)
- mmp14b (matrix metallopeptidase 14b (membrane-inserted))
- ccdc80 (coiled-coil domain containing 80)
- mmp15b (matrix metallopeptidase 15b)
- col12a1b (collagen, type XII, alpha 1b)
- fras1 (Fraser extracellular matrix complex subunit 1)
- cav1 (caveolin 1)
- amotl2a (angiomotin like 2a)
- plxnb2a.1 (plexin b2a, tandem duplicate 1)
- hspg2 (heparan sulfate proteoglycan 2)
- igf2bp1 (insulin like growth factor 2 mRNA binding protein 1)
- boc (BOC cell adhesion associated, oncogene regulated)
- vap (vascular associated protein)
- frem1a (Fras1 related extracellular matrix 1a)
- krt8 (keratin 8)
- myo18ab (myosin XVIIIA b)
- cdh5 (cadherin 5)
- hmcn2 (hemicentin 2)
- sulf1 (sulfatase 1)
- pard6gb (par-6 family cell polarity regulator gamma b)
